Organism: Canis lupus familiaris
Source: Gene Ontology annotations
Aspect: biological process
Evidence codes: IEA electronic annotation

Genes annotated directly (1):
- HDAC6 (histone deacetylase 6): involved in, IEA

GO term: negative regulation of hydrogen peroxide metabolic process
Any process that decreases the frequency, rate or extent of the chemical reactions and pathways involving hydrogen peroxide.
Identifier: GO:0010727
Synonyms: negative regulation of hydrogen peroxide metabolism
Parent terms: is a regulation of hydrogen peroxide metabolic process; is a negative regulation of reactive oxygen species metabolic process
Regulates: negatively regulates hydrogen peroxide metabolic process
